Organism: Homo sapiens
Source: Harmonizome dataset CCLE Cell Line Gene Expression Profiles
Set type: cell line
Association: gene-cell line associations by differential expression of gene across cell lines
Measurement: gene expression by microarray

High expression (138):
- PRKAA1 (protein kinase AMP-activated catalytic subunit alpha 1)
- GTF2F2 (general transcription factor IIF subunit 2)
- PDE12 (phosphodiesterase 12)
- VIPR1 (vasoactive intestinal peptide receptor 1)
- DNAJC21 (DnaJ heat shock protein family (Hsp40) member C21)
- NFE2L3 (NFE2 like bZIP transcription factor 3)
- NMT2 (N-myristoyltransferase 2)
- CPLANE1 (ciliogenesis and planar polarity effector complex subunit 1)
- DAP (death associated protein)
- ATN1 (atrophin 1)
- NNT (nicotinamide nucleotide transhydrogenase)
- DNAH5 (dynein axonemal heavy chain 5)
- GPALPP1 (GPALPP motifs containing 1)
- NUP155 (nucleoporin 155)
- VAMP7 (vesicle associated membrane protein 7)
- CCDC185 (coiled-coil domain containing 185)
- NSAP11
- BOD1 (biorientation of chromosomes in cell division 1)
- SUN1 (Sad1 and UNC84 domain containing 1)
- PRAG1 (PEAK1 related, kinase-activating pseudokinase 1)
- HERPUD2 (HERPUD family member 2)
- SVIL (supervillin)
- F8 (coagulation factor VIII)
- INSRR (insulin receptor related receptor)
- TTC33 (tetratricopeptide repeat domain 33)
- ICE1 (interactor of little elongation complex ELL subunit 1)
- GOLPH3 (golgi phosphoprotein 3)
- NIPBL (NIPBL cohesin loading factor)
- LINC00410 (long independently transcribed non-coding RNA 410)
- HTR1D (5-hydroxytryptamine receptor 1D)
- RIMOC1 (RAB7A interacting MON1-CCZ1 complex subunit 1)
- NOG (noggin)
- TARS1 (threonyl-tRNA synthetase 1)
- LYPLA1 (lysophospholipase 1)
- KIF20B (kinesin family member 20B)
- NADK2 (NAD kinase 2, mitochondrial)
- FILIP1L (filamin A interacting protein 1 like)
- MEGF9 (multiple EGF like domains 9)
- NCKAP1 (NCK associated protein 1)
- RNMT (RNA guanine-7 methyltransferase)
- PRDM12 (PR/SET domain 12)
- PKN2 (protein kinase N2)
- GALNT1 (polypeptide N-acetylgalactosaminyltransferase 1)
- PCNX4 (pecanex 4)
- KCNA10 (potassium voltage-gated channel subfamily A member 10)
- ATP6V1G3 (ATPase H+ transporting V1 subunit G3)
- IL21 (interleukin 21)
- RICTOR (RPTOR independent companion of MTOR complex 2)
- HTR7P1 (5-hydroxytryptamine receptor 7 pseudogene 1)
- FGF22 (fibroblast growth factor 22)
- SLC12A7 (solute carrier family 12 member 7)
- ADAMTS6 (ADAM metallopeptidase with thrombospondin type 1 motif 6)
- ADAMTS15 (ADAM metallopeptidase with thrombospondin type 1 motif 15)
- WDR70 (WD repeat domain 70)
- RNLS (renalase, FAD dependent amine oxidase)
- ANXA7 (annexin A7)
- EXOC3 (exocyst complex component 3)
- CLEC10A (C-type lectin domain containing 10A)
- HERC4 (HECT and RLD domain containing E3 ubiquitin protein ligase 4)
- DROSHA (drosha ribonuclease III)
- TRIO (trio Rho guanine nucleotide exchange factor)
- B3GLCT (beta 3-glucosyltransferase)
- WDR11 (WD repeat domain 11)
- ONECUT3 (one cut homeobox 3)
- MAMLD1 (mastermind like domain containing 1)
- WNT9B (Wnt family member 9B)
- C5orf34 (chromosome 5 open reading frame 34)
- LINC00482 (long independently transcribed non-coding RNA 482)
- MRPS30 (mitochondrial ribosomal protein S30)
- OSBPL3 (oxysterol binding protein like 3)
- FLJ40288 (Putative uncharacterized protein FLJ40288)
- EPHB6 (EPH receptor B6)
- MYL12A (myosin light chain 12A)
- CDX4 (caudal type homeobox 4)
- MRPL15 (mitochondrial ribosomal protein L15)
- LPAL2 (lipoprotein(a) like 2 (pseudogene))
- OLFML2A (olfactomedin like 2A)
- ARHGAP18 (Rho GTPase activating protein 18)
- PITPNM3 (PITPNM family member 3)
- GCOM1 (GCOM1, MYZAP-POLR2M combined locus)
- EEF1AKMT2 (EEF1A lysine methyltransferase 2)
- PODXL (podocalyxin like)
- GDF5 (growth differentiation factor 5)
- TRDMT1 (tRNA aspartic acid methyltransferase 1)
- HUS1 (HUS1 checkpoint clamp component)
- ZDHHC2 (zDHHC palmitoyltransferase 2)
- LYZL4 (lysozyme like 4)
- DYNC1H1 (dynein cytoplasmic 1 heavy chain 1)
- ANGPTL8 (angiopoietin like 8)
- ERBIN (erbb2 interacting protein)
- OTULIN (OTU deubiquitinase with linear linkage specificity)
- TMEM185A (transmembrane protein 185A)
- GNA12 (G protein subunit alpha 12)
- COL13A1 (collagen type XIII alpha 1 chain)
- PATE1 (prostate and testis expressed 1)
- YME1L1 (YME1 like 1 ATPase)
- ECE1 (endothelin converting enzyme 1)
- RAC1 (Rac family small GTPase 1)
- PHF3 (PHD finger protein 3)
- THRB (thyroid hormone receptor beta)
- LINC00525 (long independently transcribed non-coding RNA 525)
- TSSK4 (testis specific serine kinase 4)
- ANLN (anillin, actin binding protein)
- TUFT1 (tuftelin 1)
- SRP9 (signal recognition particle 9)
- ZMIZ2 (zinc finger MIZ-type containing 2)
- PRB1 (proline rich protein BstNI subfamily 1)
- VAPA (VAMP associated protein A)
- EPB41L2 (erythrocyte membrane protein band 4.1 like 2)
- C7orf57 (chromosome 7 open reading frame 57)
- C5orf22 (chromosome 5 open reading frame 22)
- TM6SF2 (transmembrane 6 superfamily member 2)
- KIAA1671 (KIAA1671)
- FABP4 (fatty acid binding protein 4)
- NIPSNAP2 (nipsnap homolog 2)
- PKIB (cAMP-dependent protein kinase inhibitor beta)
- WFS1 (wolframin ER transmembrane glycoprotein)
- CALHM2 (calcium homeostasis modulator family member 2)
- CMA1 (chymase 1)
- MKRN7P (makorin ring finger protein 7, pseudogene)
- CALHM3 (calcium homeostasis modulator 3)
- KCNQ1DN (KCNQ1 downstream neighbor)
- SUB1 (SUB1 regulator of transcription)
- PSPH (phosphoserine phosphatase)
- XAGE3 (X antigen family member 3)
- LIMK1 (LIM domain kinase 1)
- TRIP13 (thyroid hormone receptor interactor 13)
- ZMAT1 (zinc finger matrin-type 1)
- DMBT1 (deleted in malignant brain tumors 1)
- RGS7 (regulator of G protein signaling 7)
- LMBRD2 (LMBR1 domain containing 2)
- DDX47 (DEAD-box helicase 47)
- POLR1F (RNA polymerase I subunit F)
- PRTFDC1 (phosphoribosyl transferase domain containing 1)
- STH (saitohin)
- PNMA2 (PNMA family member 2)
- LCN10 (lipocalin 10)
- SEMA3E (semaphorin 3E)

Low expression (178):
KLHL8, ANKRD30BL, BMP8B, STRIP1, INTS12, WDR3, COQ5, GLRA3, NDUFA3, GPR174, CCDC184, COX18, PSMA5, UQCC6, RELT, LDHB, FOXR1, SDF2L1, ZRANB2, TMEM70, DACT3, ANP32D, INTS14, NDUFAF1, TRIM33,
EIF4A3, SSBP3, LOC100652911, TMEM167B, GRSF1, CNPY2, ABCC12, LOC286149, ST18, C19orf53, LOC100505564, VAT1L, RSBN1, JAK1, TMPRSS15, COG2, YBEY, SH3GL2, IFT46, TIMM29, HEY2, ZRSR2, CCDC102B, RHCE, H3C7,
SLC13A1, ID2, SNHG11, XKR4, TPTE2P6, ALG6, IQUB, RYR1, KRTAP3-3, AP4B1, RFPL3S, PNKP, GNG5, DUOXA2, GABRB1, ATP5PB, PRMT6, PHKG2, TMEM232, SPATA45, LOC113230, LSM14A, TCIM, BCS1L, SLC28A3,
DRAM2, EMC9, GDAP2, RXYLT1, ELMOD3, HILPDA, RTEL1, USP9X, LAMTOR5, CBX2, DARS2, TMEM147, ZNF565, ACSBG2, PPAN, C19orf44, SMG7, CTH, P2RY8, MRGPRX3, PUS3, HFM1, ATXN7L3, ATP5F1D, ENOPH1,
SEC11C, SLC17A7, SDAD1, RFPL1S, OXLD1, ZFP64, VCF2, ZNF771, KRI1, MEIOC, SDHAF1, SGCG, SIKE1, LOC100507221, MED26, SMYD5, ZNF263, HCRT, DIRC1, CBR4, H1-4, DDX20, VRK3, MAD2L1BP, FSAF1,
HDDC3, ALKBH4, TCF24, MAL, CYP11B2, PLD6, NUDT9, ZNF385B, PROK2, KCND2, PSG3, MYCT1, ITPRIPL1, DMAC1, SLC16A4, SARS1, TM4SF5, LOC91450, SLCO1A2, RYR3, SLC35D1, KCNT2, SLC7A5, PRKG1, LOC148413,
WNT10B, PNLIPRP3, LOC285819, TIMD4, RPF1, RHBDD3, RAPGEF4, CNST, MAP3K10, ZNF574, LINC00545, AOC3, BCAM, GRB2, BBS4, RITA1, PGS1, EMX2OS, UTP3, PBX2, FAM216B, SCUBE2, GALNT13, TARS3, RCHY1,
VARS2, HSD17B1, CFAP47

Gene list: PK45H
A immortal human cell line cell that has the characteristics: Human pancreatic carcinoma cell line, the same patient as RCB2141. TKG0491(Deposited from Tohoku Univ.). (Cell Line Ontology, CLO_0050106)
